organic cation transport (GO:0015695)
Mus musculus, miEAA, GO Annotations indirect mature

microRNAs (9):
mmu-miR-466o-3p, mmu-miR-466m-3p, mmu-miR-301b-3p, mmu-miR-3082-5p, mmu-miR-146a-5p, mmu-miR-297a-5p, mmu-miR-694, mmu-miR-3102-3p, mmu-miR-146b-5p
